# ZNF823 (zinc finger protein 823)

Organism: Homo sapiens
Source: ChEA3 tissue library, skin
Content: genes co-expressed with the factor in samples of this tissue

Co-expressed genes (300):
RP6-186E3.1 UBE2FP2 ZNF736P10Y RP11-290I21.2 RP11-568K15.2 TAFA1 RP11-777F6.3 ZNF429 TIMM8BP1 OR1E1 RP11-305E17.4 RP11-30M20.1 AC092570.1 RP11-463C8.5 IFNA20P THUMPD1P1 RP3-481A17.1 SUMO2P4 GOLGA2P1 KLHL38 ARL2BPP10 FAM131C CTC-457E21.4 CTD-2083E4.5 RP11-632K21.3
CCNT2P1 AC006153.3 RP11-227H4.1 RAC1P1 GOLGA8DP TBC1D26 ZNF630 PIGFP3 TRBV8-2 ADORA2A HAUS1P1 RP11-1082L8.1 RPL7P52 AC017104.4 RP11-213G2.1 RP3-363L9.1 RP11-29H23.7 RP11-548K12.3 CTB-31N19.4 RP11-274M17.1 C1QBPP2 RPL23AP36 COX6CP11 RP11-822E23.4 PPATP1
AC011742.3 SLC25A6P5 POLR3GP2 AP000350.10 RP11-448G4.2 BNIP3P11 CNEP1R1 MTCO3P19 RP11-720N19.1 RPS3P2 RP11-680H20.1 RP11-414C16.1 PHACTR2 ALG1L11P RP11-802O23.4 ARMH2 HNRNPA1P42 RP3-425C14.6 COX6CP10 RP4-667H12.4 C1QTNF9 RP11-343B22.2 SETP10 NME5 UBE2D3P3
PEBP1P1 PDGFC COPS4 TTC19 MIMS3P RP11-253I19.4 RP11-449H3.1 RP11-579D7.8 PIWIL4 ZNF225 RP11-813P10.1 RP11-203F10.1 HIGD1AP9 HNRNPCL1 ATP5PDP4 IDNK RPL7P59 RP5-862P8.3 LLPHP2 HNRNPA1P62 LYPLA1P1 RP11-158M2.6 CYCSP25 HMGB1P16 EXOSC1
RPS10P18 HMGN1P26 ANKRD36BP1 RPL7P27 RP11-330L19.1 PON2 SNRPGP8 RPS15AP6 OPN1SW ABC14-864958H18.2 RAB39B RP11-423E7.1 DNAJC25 RP11-441A11.1 RPS3AP54 AP000619.5 KASH5 TRBV7-3 ZNF280C KICS2 RWDD2A LRCH2 RP11-813P10.2 VTA1 RPL29P22
RND3 STAB2 AC096664.1 CTD-2666L21.2 HNRNPA1P56 RP5-875O13.6 TMEM41B RP11-1017G21.3 USP41P DIO2 NDUFA5P9 COX15 SIKE1 RP11-25C15.1 SLF1 RPL7P4 PPIL4 CHN1 ERAS HSPBAP1 TMEM38B CIBAR1P1 SULT6B1 NTF3 TVP23A
RPSAP59 ZNF736P1Y RP11-618P13.1 AC006042.8 RP11-88E18.1 ABITRAM BICC1 AC027612.3 RP11-365F18.1 STC1 SEC22B TAF1L AC006499.1 CTD-2014N11.2 RP11-305M3.2 C20orf144 EIF2S3 ZNF619P1 SMU1 ACP1 CCDC28A RP11-618K16.4 ATPSCKMT EIF4A2P5 CDH12P1
CDH12P3 RP11-974F13 RP11-382N13.3 ANKRD10 ATP5F1C CALM2 DDAH1 TMEM33 CAPZA1 BANP SRP14 GLRXP3 CCDC83 AC023271.1 MARK2P17 IMPDH1P10 RP11-466F5.4 RP4-620E11.4 TAF9B RP11-1094M14.1 NUDT12 AC009133.23 CYP1D1P RPL34P17 UBE2V2P3
CTD-2312P21.1 RP1-128O3.6 RP11-331H2.3 PEX11A UBE2V1P5 GPAA1P2 POLR2KP1 IGDCC4 MLKL CEP20 MRPS18B UBE2V2 MED28P5 SENP5 RP6-99M1.1 RP11-588L15.1 FTLP16 CTB-113I20.1 PRPF18 AC125238.3 IFT46 DYNLT3P2 ERP29P1 G6PC2 RP11-416H1.1
TRBJ2-2 TOR1AIP2 RP11-546M4.1 AC097463.1 MARK3P3 SPDYE2B RP11-550I24.3 COPB1 RRP15 MTND5P15 RP11-389O22.4 UNC50 SBDSP1 HNRNPA3P1 TAPBP SLC25A5P6 RP5-935K16.2 KHDC1 RP11-3K24.2 TRBJ2-1 RP11-442P12.2 RP11-722G7.1 RPL12P27 GTF2A2 GOLGA6L6
AXL CTC-487M23.8 LSM1 AC073150.6 RP11-713C19.2 SETP1 HAUS1 OVGP1 SPESP1 SLC30A2 TMEM126B NUBP1 RP11-79P5.10 TASP1 PSMC2 VPS26AP1 LSM12 USP40 CTD-2313J17.3 RP11-15B17.2 PRIM2 STIL CENPK TMEM190 S1PR2
CA5BP1 SCPEP1 ZFY RPL17P2 SAMD8 SLC35D1 LAMTOR3P2 CCNB1IP1P3 GOLGA8EP UTP11 ANXA2P2 RP11-32B5.2 CAMK2D C1orf146 FKBP7 MDS2 ARL6IP1P2 SIRAL1 AK6 AC005307.3 SPCS2P4 CNOT9 RP11-134G8.6 RP1-179N16.3 RP11-366M4.11
